HAPLN3 (Homo sapiens): relations recorded in curated interaction databases

HAPLN3 interacts with A2M (IntAct/BioGRID) [PMID 28514442, 33961781]; ARMC8 (IntAct/BioGRID) [PMID 28514442]; B3GALT5 (BioGRID) [PMID 33961781]; B4GAT1 (IntAct/BioGRID) [PMID 28514442, 33961781]; BIRC2 (IntAct/BioGRID) [PMID 30561431]; BST1 (BioGRID) [PMID 33961781]; BTNL2 (BioGRID) [PMID 33961781]; CCL3 (BioGRID) [PMID 33961781]; CEACAM8 (BioGRID) [PMID 33961781]; CHAC2 (IntAct/BioGRID) [PMID 28514442, 33961781]; CHST5 (BioGRID) [PMID 33961781]; CLEC12B (BioGRID) [PMID 33961781]; FUT3 (IntAct/BioGRID) [PMID 28514442, 33961781]; HLA-G (BioGRID) [PMID 33961781]; HPN (BioGRID) [PMID 33961781]; HSPA5 (IntAct/BioGRID) [PMID 28514442, 33961781]; IGFL3 (BioGRID) [PMID 33961781]; LLCFC1 (BioGRID) [PMID 33961781]; LSM5 (IntAct/BioGRID) [PMID 28514442, 33961781]; MAEA (BioGRID) [PMID 33961781]; MFNG (BioGRID) [PMID 33961781]; MGAT4C (IntAct/BioGRID) [PMID 28514442, 33961781]; ODAPH (IntAct/BioGRID) [PMID 28514442, 33961781]; PRG2 (BioGRID) [PMID 33961781]; PROK2 (BioGRID) [PMID 33961781].
HAPLN3 interacts with SAXO5 (IntAct/BioGRID) [PMID 28514442, 33961781]; SERTAD2 (BioGRID) [PMID 33961781]; SFTPC (BioGRID) [PMID 33961781]; ST14 (BioGRID) [PMID 33961781]; SUSD4 (BioGRID) [PMID 26186194, 33961781]; TAFAZZIN (IntAct/BioGRID) [PMID 26186194, 28514442, 33961781]; TMEM25 (BioGRID) [PMID 33961781]; TMPRSS13 (BioGRID) [PMID 33961781]; TNIP1 (IntAct/BioGRID) [PMID 30561431]; TRADD (IntAct/BioGRID) [PMID 30561431]; UQCC1 (BioGRID) [PMID 33961781].